Organism: Danio rerio
Source: Alliance of Genome Resources disease annotations
Evidence codes: IEA electronic annotation

Associated genes (1):
- gdf5 (growth differentiation factor 5): implicated via orthology, IEA based on GDF5 (Hsa)

Disease: developmental dysplasia of the hip 1
A developmental dysplasia of the hip that is characterized by a shallow hip socket and that has material basis in variation in the chromosomal region 13q22.
Identifier: DOID:0060931
Synonyms: DDH1
Parent terms: is a autosomal dominant disease; is a developmental dysplasia of the hip
